transferase activity, transferring pentosyl groups
Homo sapiens, Harmonizome dataset GO Molecular Function Annotations 2015

Catalysis of the transfer of a pentosyl group from one compound (donor) to another (acceptor). (Gene Ontology, GO_0016763)

Link: http://amigo.geneontology.org/amigo/term/GO:0016763
Set type: molecular function

Genes (51):
- HPRT1 (hypoxanthine phosphoribosyltransferase 1)
- NAMPT (nicotinamide phosphoribosyltransferase)
- PARP14 (poly(ADP-ribose) polymerase family member 14)
- SIRT4 (sirtuin 4)
- MTAP (methylthioadenosine phosphorylase)
- PARP12 (poly(ADP-ribose) polymerase family member 12)
- SIRT6 (sirtuin 6)
- PARP15 (poly(ADP-ribose) polymerase family member 15)
- PRTFDC1 (phosphoribosyl transferase domain containing 1)
- POGLUT1 (protein O-glucosyltransferase 1)
- GXYLT2 (glucoside xylosyltransferase 2)
- XYLT2 (xylosyltransferase 2)
- ART3 (ADP-ribosyltransferase 3 (inactive))
- ART4 (ADP-ribosyltransferase 4 (inactive) (Dombrock blood group))
- LARGE2 (LARGE xylosyl- and glucuronyltransferase 2)
- NAPRT (nicotinate phosphoribosyltransferase)
- TIPARP (TCDD inducible poly(ADP-ribose) polymerase)
- ART5 (ADP-ribosyltransferase 5)
- XYLT1 (xylosyltransferase 1)
- PNP (purine nucleoside phosphorylase)
- TYMP (thymidine phosphorylase)
- PARP11 (poly(ADP-ribose) polymerase family member 11)
- SIRT5 (sirtuin 5)
- XXYLT1 (xyloside xylosyltransferase 1)
- UMPS (uridine monophosphate synthetase)
- SIRT3 (sirtuin 3)
- PARP4 (poly(ADP-ribose) polymerase family member 4)
- PARP1 (poly(ADP-ribose) polymerase 1)
- QPRT (quinolinate phosphoribosyltransferase)
- QTRT2 (queuine tRNA-ribosyltransferase accessory subunit 2)
- SIRT1 (sirtuin 1)
- ZC3HAV1 (zinc finger CCCH-type containing, antiviral 1)
- PARP16 (poly(ADP-ribose) polymerase family member 16)
- QTRT1 (queuine tRNA-ribosyltransferase catalytic subunit 1)
- APRT (adenine phosphoribosyltransferase)
- PARP8 (poly(ADP-ribose) polymerase family member 8)
- ART1 (ADP-ribosyltransferase 1)
- TNKS (tankyrase)
- UPP2 (uridine phosphorylase 2)
- UPP1 (uridine phosphorylase 1)
- SIRT2 (sirtuin 2)
- PARP6 (poly(ADP-ribose) polymerase family member 6)
- TNKS2 (tankyrase 2)
- DNPH1 (2'-deoxynucleoside 5'-phosphate N-hydrolase 1)
- PARP3 (poly(ADP-ribose) polymerase family member 3)
- GXYLT1 (glucoside xylosyltransferase 1)
- PARP9 (poly(ADP-ribose) polymerase family member 9)
- PARP2 (poly(ADP-ribose) polymerase 2)
- PARP10 (poly(ADP-ribose) polymerase family member 10)
- LARGE1 (LARGE xylosyl- and glucuronyltransferase 1)
- PPAT (phosphoribosyl pyrophosphate amidotransferase)
